Gene list: large cytoplasmic granules early emb WBPhenotype:0001082
Species: Caenorhabditis elegans
Database: WormEnrichr library RNAi Phenotypes WormBase 2018
Set type: genes associated with a phenotype

Genes (53):
abi-1, attf-2, C36B1.14, capg-2, cdc-5L, cel-1, cpsf-2, cpsf-4, cyp-31A2, cyp-31A3, cyp-31A5, ddx-23, dli-1, dut-1, eftu-2, eif-4A3, F33D11.10, glp-1, gop-2, hel-1, hmg-3, hmg-4, knl-3, let-99, lrr-1,
mesp-1, mog-4, npl-4.1, npl-4.2, npp-1, nud-1, pid-3, pri-1, prp-4, prp-9, ptr-2, pygl-1, rars-1, rbmx-2, rfc-3, rnr-1, rnr-2, rpb-11, rpb-3, skp-1, sluh-7, sna-2, spd-5, syf-1, T24C4.5,
taf-5, unc-37, vrk-1
